positive regulation of attachment of spindle microtubules to kinetochore
Saccharomyces cerevisiae S288C, Gene Ontology annotations

Any process that activates or increases the frequency, rate or extent of the attachment of spindle microtubules to the kinetochore.

Identifier: GO:0051987
Synonyms: up regulation of attachment of spindle microtubules to kinetochore; up-regulation of attachment of spindle microtubules to kinetochore; upregulation of attachment of spindle microtubules to kinetochore
Parent terms: is a positive regulation of chromosome segregation; is a regulation of attachment of spindle microtubules to kinetochore
Regulates: positively regulates attachment of spindle microtubules to kinetochore
Child terms with annotated genes: positive regulation of spindle attachment to meiosis I kinetochore (1)
Aspect: biological process
Evidence codes: IBA biological aspect of ancestor; IDA direct assay

Genes annotated directly (10):
- DUO1 (Duo1p): involved in, IDA PMID:18460602; IDA PMID:20479465; IDA PMID:20479468
- HSK3 (Hsk3p): involved in, IDA PMID:18460602; IDA PMID:20479465; IDA PMID:20479468
- DAM1 (Dam1p): involved in, IDA PMID:18460602; IDA PMID:20479465; IDA PMID:20479468
- ASK1 (Ask1p): involved in, IDA PMID:18460602; IDA PMID:20479465; IDA PMID:20479468
- DAD1 (Dad1p): involved in, IDA PMID:18460602; IDA PMID:20479465; IDA PMID:20479468; IBA
- DAD4 (Dad4p): involved in, IDA PMID:18460602
- DAD2 (Dad2p): involved in, IDA PMID:18460602; IDA PMID:20479465; IDA PMID:20479468
- DAD3 (Dad3p): involved in, IDA PMID:18460602; IDA PMID:20479465; IDA PMID:20479468; IBA
- SPC19 (Spc19p): involved in, IDA PMID:18460602; IDA PMID:20479465; IDA PMID:20479468
- SPC34 (Spc34p): involved in, IDA PMID:18460602; IDA PMID:20479465; IDA PMID:20479468

Complexes and other annotated entities (1):
- DASH complex: involved in, IDA PMID:18460602

Further genes annotated to more specific terms (1):
CDC7
